Organism: Sus scrofa
Source: Gene Ontology annotations
Aspect: molecular function
Evidence codes: IBA biological aspect of ancestor; IEA electronic annotation; ISS sequence or structural similarity

Genes annotated directly (4):
- ABCG2A (ATP binding cassette subfamily G member 2A): enables, IBA; IEA; ISS
- XPR1 (xenotropic and polytropic retrovirus receptor 1): enables, IBA; IEA
- A0A900QS94: enables, IBA; IEA
- SLC17A3 (solute carrier family 17 member 3): enables, IBA; IEA

Genes annotated directly: enables, IEA (8):
ABCB6 ABCC5 SLC27A1 ABCB5 SLC22A2 GJA1 SLC29A4 ABCC1

Further genes annotated to more specific terms (2):
- SLC39A9 (solute carrier family 39 member 9)
- SLC4A11 (solute carrier family 4 member 11)

GO term: efflux transmembrane transporter activity
Enables the transfer of a specific substance or related group of substances from the inside of the cell to the outside of the cell across a membrane.
Identifier: GO:0015562
Synonyms: efflux permease activity; efflux transporter activity
Parent terms: is a transmembrane transporter activity
Child terms with annotated genes: monoatomic cation efflux transmembrane transporter activity (1); borate efflux transmembrane transporter activity (1)
